Myogenic Endothelial cell:Skeletal Muscle
Homo sapiens, Enrichr library CellMarker Augmented 2021

Set type: marker genes of a cell type
Resource: http://biocc.hrbmu.edu.cn/CellMarker/

Genes (99):
- A2M (alpha-2-macroglobulin)
- ACKR1 (atypical chemokine receptor 1 (Duffy blood group))
- ACVRL1 (activin A receptor like type 1)
- ADCY4 (adenylate cyclase 4)
- ADGRF5 (adhesion G protein-coupled receptor F5)
- AMY2B (amylase alpha 2B)
- APLNR (apelin receptor)
- AQP1 (aquaporin 1 (Colton blood group))
- ARHGEF15 (Rho guanine nucleotide exchange factor 15)
- C1QA (complement C1q A chain)
- C1QB (complement C1q B chain)
- C1QC (complement C1q C chain)
- CALCRL (calcitonin receptor like receptor)
- CCL14 (C-C motif chemokine ligand 14)
- CD163 (CD163 molecule)
- CD34 (CD34 molecule)
- CD93 (CD93 molecule)
- CDH5 (cadherin 5)
- CELF2 (CUGBP Elav-like family member 2)
- CLDN5 (claudin 5)
- CLEC14A (C-type lectin domain containing 14A)
- CLEC1A (C-type lectin domain family 1 member A)
- CMKLR1 (chemerin chemokine-like receptor 1)
- CSF1R (colony stimulating factor 1 receptor)
- CYYR1 (cysteine and tyrosine rich 1)
- ECSCR (endothelial cell surface expressed chemotaxis and apoptosis regulator)
- ELMO1 (engulfment and cell motility 1)
- EMCN (endomucin)
- ERG (ETS transcription factor ERG)
- F13A1 (coagulation factor XIII A chain)
- FAM107A (family with sequence similarity 107 member A)
- FCGR3A (Fc gamma receptor IIIa)
- FGD5 (FYVE, RhoGEF and PH domain containing 5)
- FGL2 (fibrinogen like 2)
- FHL5 (four and a half LIM domains 5)
- FLT1 (fms related receptor tyrosine kinase 1)
- FOLR2 (folate receptor beta)
- GIMAP1 (GTPase, IMAP family member 1)
- GIMAP4 (GTPase, IMAP family member 4)
- GIMAP5 (GTPase, IMAP family member 5)
- GIMAP6 (GTPase, IMAP family member 6)
- GIMAP7 (GTPase, IMAP family member 7)
- GIMAP8 (GTPase, IMAP family member 8)
- GJA4 (gap junction protein alpha 4)
- GPIHBP1 (glycosylphosphatidylinositol anchored high density lipoprotein binding protein 1)
- GPR34 (G protein-coupled receptor 34)
- HBB (hemoglobin subunit beta)
- HLA-DPA1 (major histocompatibility complex, class II, DP alpha 1)
- ITIH5 (inter-alpha-trypsin inhibitor heavy chain 5)
- LCP2 (lymphocyte cytosolic protein 2)
- LDB2 (LIM domain binding 2)
- LDLRAD4 (low density lipoprotein receptor class A domain containing 4)
- LRRC32 (leucine rich repeat containing 32)
- LYVE1 (lymphatic vessel endothelial hyaluronan receptor 1)
- MEF2C (myocyte enhancer factor 2C)
- MMRN1 (multimerin 1)
- MPEG1 (macrophage expressed 1)
- MRC1 (mannose receptor C-type 1)
- MS4A4A (membrane spanning 4-domains A4A)
- MS4A6A (membrane spanning 4-domains A6A)
- MS4A7 (membrane spanning 4-domains A7)
- MYCT1 (MYC target 1)
- MYH11 (myosin heavy chain 11)
- NCAM1 (neural cell adhesion molecule 1)
- NOTCH4 (notch receptor 4)
- P2RY14 (purinergic receptor P2Y14)
- PCDH12 (protocadherin 12)
- PECAM1 (platelet and endothelial cell adhesion molecule 1)
- PLVAP (plasmalemma vesicle associated protein)
- PLXDC1 (plexin domain containing 1)
- PPP1R16B (protein phosphatase 1 regulatory subunit 16B)
- PREX2 (phosphatidylinositol-3,4,5-trisphosphate dependent Rac exchange factor 2)
- PTGDS (prostaglandin D2 synthase)
- PTPRC (protein tyrosine phosphatase receptor type C)
- RAMP3 (receptor activity modifying protein 3)
- RNASE1 (ribonuclease A family member 1, pancreatic)
- ROBO4 (roundabout guidance receptor 4)
- S1PR1 (sphingosine-1-phosphate receptor 1)
- SELE (selectin E)
- SELP (selectin P)
- SHE (Src homology 2 domain containing E)
- SHROOM4 (shroom family member 4)
- SIGLEC1 (sialic acid binding Ig like lectin 1)
- SLA (Src like adaptor)
- SLCO2B1 (solute carrier organic anion transporter family member 2B1)
- SPARCL1 (SPARC like 1)
- STAB1 (stabilin 1)
- SYNE1 (spectrin repeat containing nuclear envelope protein 1)
- TCF4 (transcription factor 4)
- TDRD10 (tudor domain containing 10)
- TEK (TEK receptor tyrosine kinase)
- TIE1 (tyrosine kinase with immunoglobulin like and EGF like domains 1)
- TMEM176A (transmembrane protein 176A)
- TMEM176B (transmembrane protein 176B)
- TYROBP (transmembrane immune signaling adaptor TYROBP)
- VSIG4 (V-set and immunoglobulin domain containing 4)
- VWF (von Willebrand factor)
- ZEB2 (zinc finger E-box binding homeobox 2)
- ZNF366 (zinc finger protein 366)
